# REL

Organism: Homo sapiens
Source: Harmonizome dataset NURSA Protein-Protein Interactions
Set type: interacting protein
Association: protein-protein associations by co-occurrence of proteins in complexes recovered using IP-MS
Measurement: protein complex by immuno-precipitation followed by mass spectrometry

v-rel avian reticuloendotheliosis viral oncogene homolog. This gene encodes a protein that belongs to the Rel homology domain/immunoglobulin-like fold, plexin, transcription factor (RHD/IPT) family. Members of this family regulate genes involved in apoptosis, inflammation, the immune response, and oncogenic processes. This proto-oncogene plays a role in the survival and proliferation of B lymphocytes. Mutation or amplification of this gene is associated with B-cell lymphomas, including Hodgkin's lymphoma. Single nucleotide polymorphisms in this gene are associated with susceptibility to ulcerative colitis and rheumatoid arthritis. Alternative splicing results in multiple transcript variants encoding different isoforms. [provided by RefSeq, Apr 2014] (NCBI Entrez Gene Database, 5966)

Genes (1):
- RELA (RELA proto-oncogene, NF-kB subunit)

Link: http://www.ncbi.nlm.nih.gov/gene/5966
